Organism: Homo sapiens
Source: MSigDB 2026.2.Hs, GO cellular component

Members (150):
- ARPC4 (actin related protein 2/3 complex subunit 4)
- ESCO2 (establishment of sister chromatid cohesion N-acetyltransferase 2)
- UBQLN4 (ubiquilin 4)
- EXD2 (exonuclease 3'-5' domain containing 2)
- WRAP53 (WD repeat containing antisense to TP53)
- PARP9 (poly(ADP-ribose) polymerase family member 9)
- UFL1 (UFM1 specific ligase 1)
- LMNA (lamin A/C)
- POLK (DNA polymerase kappa)
- ARPC2 (actin related protein 2/3 complex subunit 2)
- ZMYND8 (zinc finger MYND-type containing 8)
- SMC6 (structural maintenance of chromosomes 6)
- SIRT7 (sirtuin 7)
- TP53 (tumor protein p53)
- SHLD3 (shieldin complex subunit 3)
- RAD51 (RAD51 recombinase)
- RBBP8 (RB binding protein 8, endonuclease)
- PNKP (polynucleotide kinase 3'-phosphatase)
- APLF (aprataxin and PNKP like factor)
- ACTR3 (actin related protein 3)
- SLF1 (SMC5/6 complex localization factor 1)
- VCP (valosin containing protein)
- ERCC8 (ERCC excision repair 8, CSA ubiquitin ligase complex subunit)
- PHF1 (PHD finger protein 1)
- CHD1L (chromodomain helicase DNA binding protein 1 like)
- PAXX (PAXX non-homologous end joining factor)
- NABP1 (nucleic acid binding protein 1)
- RPA4 (replication protein A4)
- PARP1 (poly(ADP-ribose) polymerase 1)
- REV1 (REV1 DNA directed polymerase)
- OARD1 (O-acyl-ADP-ribose deacylase 1)
- ATR (ATR checkpoint kinase)
- RAD52 (RAD52 DNA repair protein)
- SLFN11 (schlafen family member 11)
- REV3L (REV3 like, DNA directed polymerase zeta catalytic subunit)
- SMARCAL1 (SNF2 related chromatin remodeling annealing helicase 1)
- MMS22L (MMS22 like, DNA repair protein)
- APTX (aprataxin)
- KAT5 (lysine acetyltransferase 5)
- TDP1 (tyrosyl-DNA phosphodiesterase 1)
- DGCR8 (DGCR8 microprocessor complex subunit)
- SMCHD1 (structural maintenance of chromosomes flexible hinge domain containing 1)
- CDKL5 (cyclin dependent kinase like 5)
- MDC1 (mediator of DNA damage checkpoint 1)
- XPC (XPC complex subunit, DNA damage recognition and repair factor)
- XRCC4 (X-ray repair cross complementing 4)
- PRPF19 (pre-mRNA processing factor 19)
- MRE11 (MRE11 double strand break repair nuclease)
- NHEJ1 (non-homologous end joining factor 1)
- DYNLL1 (dynein light chain LC8-type 1)
- LIG3 (DNA ligase 3)
- AUNIP (aurora kinase A and ninein interacting protein)
- SETMAR (SET and mariner transposase domain methyltransferase)
- ATF2 (activating transcription factor 2)
- KDM4D (lysine demethylase 4D)
- CYREN (cell cycle regulator of NHEJ)
- SHLD1 (shieldin complex subunit 1)
- AFF1 (ALF transcription elongation factor 1)
- INIP (INTS3 and NABP interacting protein)
- DDB1 (damage specific DNA binding protein 1)
- CBX3 (chromobox 3)
- FH (fumarate hydratase)
- ERCC6 (ERCC excision repair 6, chromatin remodeling factor)
- BRCA2 (BRCA2 DNA repair associated)
- RAD17 (RAD17 checkpoint clamp loader component)
- ATM (ATM serine/threonine kinase)
- NABP2 (nucleic acid binding protein 2)
- ADPRS (ADP-ribosylserine hydrolase)
- SPINDOC (spindlin interactor and repressor of chromatin binding)
- NBN (nibrin)
- RBX1 (ring-box 1)
- HELB (DNA helicase B)
- RNF138 (ring finger protein 138)
- TP53BP1 (tumor protein p53 binding protein 1)
- POLH (DNA polymerase eta)
- PARP3 (poly(ADP-ribose) polymerase family member 3)
- WDR76 (WD repeat domain 76)
- MARCHF6-DT (MARCHF6 divergent transcript)
- IFFO1 (intermediate filament family orphan 1)
- HROB (homologous recombination factor with OB-fold)
- SMC5 (structural maintenance of chromosomes 5)
- RPA1 (replication protein A1)
- RNF8 (ring finger protein 8)
- DMC1 (DNA meiotic recombinase 1)
- AIM2 (absent in melanoma 2)
- STK38 (serine/threonine kinase 38)
- CNTD1 (cyclin N-terminal domain containing 1)
- POLL (DNA polymerase lambda)
- SPO11 (SPO11 initiator of meiotic double strand breaks)
- RAD50 (RAD50 double strand break repair protein)
- RFWD3 (ring finger and WD repeat domain 3)
- SMARCA5 (SNF2 related chromatin remodeling ATPase 5)
- RIF1 (replication timing regulatory factor 1)
- CGAS (cyclic GMP-AMP synthase)
- ACTR2 (actin related protein 2)
- DDB2 (damage specific DNA binding protein 2)
- HUS1 (HUS1 checkpoint clamp component)
- SHLD2 (shieldin complex subunit 2)
- RAD54L (RAD54 like)
- XRCC5 (X-ray repair cross complementing 5)
- RNF169 (ring finger protein 169)
- ELOA (elongin A)
- MAD2L2 (mitotic arrest deficient 2 like 2)
- RPA2 (replication protein A2)
- SAMHD1 (SAM and HD domain containing deoxynucleoside triphosphate triphosphohydrolase 1)
- ZGRF1 (zinc finger GRF-type containing 1)
- POLB (DNA polymerase beta)
- ASF1A (anti-silencing function 1A histone chaperone)
- H2AX (H2A.X variant histone)
- RAD18 (RAD18 E3 ubiquitin protein ligase)
- SMARCAD1 (SNF2 related chromatin remodeling ATPase with DExD box 1)
- HTATSF1 (HIV-1 Tat specific factor 1)
- TONSL (tonsoku like, DNA repair protein)
- CBX5 (chromobox 5)
- RNF168 (ring finger protein 168)
- MACROH2A1 (macroH2A.1 histone)
- TOPBP1 (DNA topoisomerase II binding protein 1)
- FIRRM (FIGNL1 interacting regulator of recombination and mitosis)
- ZBTB7A (zinc finger and BTB domain containing 7A)
- POLQ (DNA polymerase theta)
- HELLS (helicase, lymphoid specific)
- ARPC3 (actin related protein 2/3 complex subunit 3)
- NKX3-1 (NK3 homeobox 1)
- WAS (WASP actin nucleation promoting factor)
- EPC1 (enhancer of polycomb 1)
- INTS3 (integrator complex subunit 3)
- XRCC1 (X-ray repair cross complementing 1)
- ARPC1A (actin related protein 2/3 complex subunit 1A)
- SIRT6 (sirtuin 6)
- RAD54B (RAD54 homolog B)
- RPA3 (replication protein A3)
- UVSSA (UV stimulated scaffold protein A)
- RHNO1 (RAD9-HUS1-RAD1 interacting nuclear orphan 1)
- CBX1 (chromobox 1)
- BRD9 (bromodomain containing 9)
- TIMELESS (timeless circadian regulator)
- HPF1 (histone PARylation factor 1)
- UIMC1 (ubiquitin interaction motif containing 1)
- HUS1B (HUS1 checkpoint clamp component B)
- MBTD1 (mbt domain containing 1)
- TRAIP (TRAF interacting protein)
- PELI1 (pellino E3 ubiquitin protein ligase 1)
- CUL5 (cullin 5)
- HELQ (helicase, POLQ like)
- SLF2 (SMC5/6 complex localization factor 2)
- WDR70 (WD repeat domain 70)
- CHD4 (chromodomain helicase DNA binding protein 4)
- KAT7 (lysine acetyltransferase 7)
- ARPC5 (actin related protein 2/3 complex subunit 5)
- PARP2 (poly(ADP-ribose) polymerase 2)

Gene list: GOCC_SITE_OF_DNA_DAMAGE
site of DNA damage
Exact source: GO:0090734
